Organism: Saccharomyces cerevisiae S288C
Source: Alliance of Genome Resources disease annotations
Evidence codes: IEA electronic annotation

Associated genes (1):
- SDH2 (succinate dehydrogenase iron-sulfur protein subunit SDH2): implicated via orthology, IEA based on SDHB (Hsa)

Disease: pheochromocytoma/paraganglioma syndrome 4
A paraganglioma characterized by the development of neuroendocrine tumors, usually in adulthood that has material_basis_in heterozygous mutation in the SDHB gene, which encodes the iron sulfur subunit of succinate dehydrogenase, on chromosome 1p36.
Identifier: DOID:0061219
Synonyms: carotid body tumors and multiple extraadrenal pheochromocytomas; familial extraadrenal pheochromocytoma; MULTIPLE HEAD AND NECK PARAGANGLIOMAS; Paragangliomas 4; PARAGANGLIOMAS, HEREDITARY EXTRAADRENAL; PGL4
Parent terms: is a Hereditary Paraganglioma-Pheochromocytoma Syndromes
